GO term: structural constituent of postsynaptic actin cytoskeleton
Species: Homo sapiens
Database: Gene Ontology annotations
Description: The action of a molecule that contributes to the structural integrity of a postsynaptic actin cytoskeleton.
Identifier: GO:0098973
Parent terms: is a structural constituent of cytoskeleton; is a structural constituent of postsynapse
Aspect: molecular function
Evidence codes: EXP inferred from experiment; IBA biological aspect of ancestor; IDA direct assay; IEA electronic annotation; IMP mutant phenotype

Genes annotated directly (3):
- DBNL (drebrin like): enables, IEA
- ACTN2 (actinin alpha 2): enables, IEA
- ACTB (actin beta): enables, EXP (occurs in glutamatergic synapse; occurs in hippocampal formation) PMID:18341992; IDA (occurs in glutamatergic synapse; occurs in hippocampal formation) PMID:18341992; IMP (occurs in glutamatergic synapse; occurs in hippocampal formation) PMID:18341992; IBA

Genes annotated directly: enables, IBA (8):
ACTBL2 ACTG1 ACTL8 POTEE POTEF POTEI POTEJ POTEKP
